Disease: delta beta-thalassemia
Species: Mus musculus
Database: Alliance of Genome Resources disease annotations
Description: A beta thalassemia that is characterized by decreased or absent synthesis of both the delta- and beta-globin chains, which leads to a compensatory increase in fetal gamma-chain synthesis. This disorder results in a microcytic anemia that is clinically mild.
Identifier: DOID:0080773
Synonyms: delta/beta thalessemia; DELTA-PLUS-THALASSEMIA
Parent terms: is a autosomal dominant disease; is a beta thalassemia; is a Delta-Thalassemia
Evidence codes: IEA electronic annotation

Associated genes (7):
- Hbb-b1 (hemoglobin, beta adult major chain): implicated via orthology, IEA based on HBB (Hsa)
- Hbb-b2 (hemoglobin, beta adult minor chain): implicated via orthology, IEA based on HBB (Hsa)
- Hbb-bh0 (hemoglobin, beta, pseudogene bh0): implicated via orthology, IEA based on HBG1 (Hsa), HBG2 (Hsa)
- Hbb-bh1 (hemoglobin Z, beta-like embryonic chain): implicated via orthology, IEA based on HBG1 (Hsa), HBG2 (Hsa)
- Hbb-bh2 (hemoglobin beta, bh2): implicated via orthology, IEA based on HBB (Hsa)
- Hbb-bs (hemoglobin, beta adult s chain): implicated via orthology, IEA based on HBB (Hsa)
- Hbb-bt (hemoglobin, beta adult t chain): implicated via orthology, IEA based on HBB (Hsa)
